Disease: hypokalemic periodic paralysis
Species: Mus musculus
Database: Alliance of Genome Resources disease annotations
Description: An autosomal dominant familial disorder characterized by recurrent episodes of skeletal muscle weakness associated with falls in serum potassium levels. The condition usually presents in the first or second decade of life with attacks of trunk and leg paresis during sleep or shortly after awakening. Symptoms may persist for hours to days and generally are precipitated by exercise or a meal high in carbohydrates. (Adams et al., Principles of Neurology, 6th ed, p1483)
Identifier: DOID:14452
Synonyms: familial hypokalemic periodic paralysis; familial periodic paralysis; HOKPP; HYPOKPP; HYPOPP; Periodic Paralysis- Hypokalemics
Parent terms: is a familial periodic paralysis
Evidence codes: IEA electronic annotation; TAS traceable author statement

Associated genes (7):
- Cacna1s (calcium channel, voltage-dependent, L type, alpha 1S subunit): implicated, TAS (Cacna1s<tm1.1Cann>) PMID:23187123; TAS (Cacna1s<tm1.1Cann>) PMID:7962166 | implicated via orthology, IEA based on CACNA1S (Hsa)
- Kcne3 (potassium voltage-gated channel, Isk-related subfamily, gene 3): implicated via orthology, IEA based on KCNE3 (Hsa)
- Scn4a (sodium channel, voltage-gated, type IV, alpha): implicated, TAS (Scn4a<tm1.1Cann>) PMID:21881211 | implicated via orthology, IEA based on SCN4A (Hsa)
- Scnn1a (sodium channel, nonvoltage-gated 1 alpha): implicated via orthology, IEA based on deg-1 (Cel)
- Scnn1b (sodium channel, nonvoltage-gated 1 beta): implicated via orthology, IEA based on deg-1 (Cel)
- Scnn1g (sodium channel, nonvoltage-gated 1 gamma): implicated via orthology, IEA based on deg-1 (Cel)
- Tubb1 (tubulin, beta 1 class VI): implicated via orthology, IEA based on mec-7 (Cel)
